LOUCY
Homo sapiens, Harmonizome dataset GDSC Cell Line Gene Expression Profiles

disease: T lymphocyte; acute lympho- blastic leukemia; t(16;20) translocation (Cell Line Ontology, CLO_0007375)

Set type: cell line
Association: gene-cell line associations by differential expression of gene across cell lines
Measurement: gene expression by microarray

High expression (228):
TRA, IL18RAP, KIR3DX1, SACM1L, ZFR2, HHEX, MIS12, ZNF614, ZNF695, STAMBPL1, RNASEH2B, ZSCAN5A, AFF2, ZNF443, CD96, ACTR8, XK, BBC3, PRKCH, ZNF44, CD244, SESN1, EXOSC8, PPM1D, MPL,
RBM22, DCLRE1A, GPR171, BPESC1, PADI4, NUP214, KRT84, PRKCQ, DNAJC9, SLC6A13, BMP2K, GCNT1, MAPK14, RAD51, FAM124B, ATL2, KRT1, HIF3A, NFATC3, CLDN5, TSPAN32, MRPL16, PTGER4, ZNF180, ZBTB44,
ATF1, GFI1B, PDE6G, GVINP1, CTNNBL1, PELI2, KLRK1, ZZEF1, TSC22D3, CRTAM, HESX1, RPIA, ZNF266, SELL, CTSW, PRKRA, OGN, LIPF, CYP2E1, G6PC2, CDH4, MTR, PARP16, ZNF22, TOX,
DNMT3B, ZNF384, KDM8, CDKN2D, TNFSF4, CYP2R1, RAD51AP1, NCR3, MCTP2, CD69, RPS6KA5, SLA, ITSN2, GIMAP6, ANKRD27, CD28, TM6SF1, POLQ, CD93, SERPINA2, CPA3, GCM1, EMID1, P2RX1, SMYD3,
ADCY3, ZNF211, ZNF552, C3AR1, DCAF1, VPREB1, ASH2L, ZNF93, SETD2, MANF, SPINK2, ZNF85, ZXDC, CD6, ZNF253, ITGA4, SRBD1, SLC12A6, WRN, CLEC2B, DSCC1, IGLL1, SF3B1, COL2A1, AEN,
MASP2, GRK3, CYP4F2, MLH1, MRPS18C, MTF2, TUBGCP3, ZNF184, KCNMB4, KRT2, GTF2B, GPLD1, RPGR, RANGRF, CD3G, CENPC, TRIAP1, TENT5A, NSUN6, POLE2, OTUD4, DYRK3, ERG, MOAP1, CELA2B,
FAM30A, CD7, TRPV5, TPP2, ITM2A, PLCH1, CRBN, FAM117A, TRAF5, E2F6, FANCI, HBD, PYHIN1, CD3E, XPA, PAPOLG, NKTR, SOAT2, HS6ST1, CCDC15, DGKE, JARID2, PDCD1, EPB42, PARG,
PRF1, KCNQ1, ITK, PEX12, CTR9, NDUFS3, LILRA2, ZNF430, SCYL3, CSGALNACT2, TRAF6, GP5, CAT, PIGB, DR1, NLRP3, TRAT1, ALDH5A1, SH2D1A, SEMA6C, HHLA1, TTC31, ELF1, MPHOSPH9, CHRDL1,
GDF3, CHCHD7, ZCCHC4, GRAP2, CD3D, STAT5B, CCDC57, THBS4, CATR1, PAQR6, SH2D3C, POLA2, STAT5A, TSPAN7, F9, COMMD3, SMARCE1, SH2D2A, ALOX5AP, GPR32, SLC25A30, RAB27A, TYMS, FBXW4P1, MED4,
ZKSCAN4, TRIM13, CD247

Low expression (285):
CCNC, TFDP1, DYNLT1, UBE2E3, EGLN1, ECSIT, ATP5F1E, STX7, SCAMP4, TULP4, NCS1, SLC25A4, MOCOS, ELOB, ZNF197, KLK3, TAGLN, MYC, PHKA1, ATP6V0C, SIK2, CYB5R1, SLC38A6, USP53, SATB2,
PSEN2, DHX32, ATP11B, IFT57, SNX9, PSMB5, ATP10D, LCE2B, TSC2, GNA11, HSPA4L, TFAP4, ASNS, AIM2, MOSPD3, STEAP3, ZCCHC14, MATCAP2, TCIRG1, PRCP, KCTD5, RCE1, CHAC1, PAM16, E4F1,
MSR1, ABCB9, ZNF562, THBS3, LMTK2, LGR4, ALDH3A2, WDR13, ACVR2A, APRT, ARL2, ARFIP2, GABARAP, TM9SF4, OR6A2, IFT38, RHOT2, CPA4, HSPA4, COL3A1, CYB5R2, GGA2, BFAR, SLC35F2, ATP8B4,
UQCRQ, UNC93A, EPHB4, CTAGE1, CHST4, TRAP1, STUB1, RAD50, EZH2, SHOX2, PSAT1, EPN2, RIPK2, SPR, MAGEB2, MLST8, DKFZP564C152, CREBL2, CTSV, GET3, CAV2, CCDC102B, LRRTM4, CTSZ, TRDN,
OLFML2A, NOL6, GPR85, DLGAP1, CHMP1A, DDI2, RHOB, COX5B, ANXA5, ARL4A, MRPS12, KNG1, LMNA, HPN, COL8A1, CDC42BPB, CYP17A1, ARHGEF12, TRPM3, LAMC1, DENND2B, ALG12, DAG1, ZNF280D, DNAJA3,
CPNE3, BMAL1, BPHL, WASL, INHBA, CARD14, NAGPA, TUBB4B, RMND5B, OPN3, FER1L4, SDHAF3, KIF13A, IDH3G, DUSP4, IPPK, CDC42BPA, UGGT2, DACH1, ZER1, MED25, TAS2R10, COPS7A, CADM3, ENPP1,
KCNH6, AMDHD2, MFAP3L, MMP15, ERGIC3, STYXL1, NCLN, FUBP3, H4C8, DNAJC15, TTC12, CARM1, SUOX, ELL, TPRA1, HAGH, TBC1D12, UNC93B1, EPB41L4A, EIF1AY, ZNHIT2, PFKM, SCML2, CLU, NR2F2,
HMOX2, QKI, CTSL, NAA10, ADRM1, POGLUT2, CLPTM1, CBY1, CEACAM3, GRN, ART3, HSD17B12, SQOR, CCL17, CDC42EP4, ZMAT5, YIPF3, COG4, UBE2B, ADCY9, IMPG1, IGF2R, AHR, RASSF8, MAPK12,
GRTP1, PTDSS2, SAR1B, ZNF204P, MMP24, NAB2, RARG, GPR107, PLXNA2, MGAT4B, LMTK1, TPBG, NEDD8, C5, LRRK1, SMR3A, ATP6V0A1, MTOR, KLF11, PSG6, SEMA3A, NDUFB1, CITED2, APOC1, SLC6A9,
SERTAD3, CD70, ZBTB38, XIST, QPCT, DAPK2, CAMLG, TRAPPC2L, CEBPD, B9D1, ALB, ZDHHC14, SF3B5, BMPR1A, APBB2, SNX27, DALRD3, KMO, RNF17, MRPL12, RALA, TMEM51, NENF, EHMT1, MLF1,
ADAM3A, BAIAP2, FZD10, CORO2B, AQP7, EMD, ECPAS, BDNF, SAMHD1, MYO6, MET, ST7, TNFAIP1, LRP1, PLCB3, EIF6, ADAMTS13, PIGZ, DNAJC16, SMUG1, ERF, NHP2, ABCD1, SKP1, WBP2,
PHF24, TUBB3, FSD1, TFAP2A, MEIS2, LRRC49, IPO13, NABP2, SLC2A8, PPIC
